# Simple ear

Organism: Homo sapiens
Source: Human Phenotype Ontology gene annotations

The pinna has fewer folds and grooves than usual.

Genes with this phenotype in their diseases (32):
- AHDC1 (AT-hook DNA binding motif containing 1): AHDC1-related intellectual disability - obstructive sleep apnea - mild dysmorphism syndrome (OMIM:615829, 2/8)
- ASNS (asparagine synthetase (glutamine-hydrolyzing)): congenital microcephaly - severe encephalopathy - progressive cerebral atrophy syndrome (OMIM:615574, 1/2)
- ATP6V1A (ATPase H+ transporting V1 subunit A): autosomal recessive cutis laxa type 2D (OMIM:617403, 1/3)
- BICRA (BRD4 interacting chromatin remodeling complex associated protein): Coffin-Siris syndrome 12 (OMIM:619325, 1/12)
- CAPN15 (calpain 15): oculogastrointestinal-neurodevelopmental syndrome (OMIM:619318, 2/5)
- CCDC47 (coiled-coil domain containing 47): trichohepatoneurodevelopmental syndrome (OMIM:618268, 1/4)
- CCT3 (chaperonin containing TCP1 subunit 3): neurodevelopmental disorder with speech or visual impairment and brain hypomyelination (OMIM:621034, 1/1)
- CREBBP (CREB binding lysine acetyltransferase): Rubinstein-Taybi syndrome due to CREBBP mutations (OMIM:180849, 1/1)
- DDB1 (damage specific DNA binding protein 1): White-Kernohan syndrome (OMIM:619426, 1/8)
- DHX16 (DEAH-box helicase 16): neuromuscular disease and ocular or auditory anomalies with or without seizures (OMIM:618733, 1/4)
- EP300 (EP300 lysine acetyltransferase): Rubinstein-Taybi syndrome due to CREBBP mutations (OMIM:180849, 1/1)
- EXOC2 (exocyst complex component 2): neurodevelopmental disorder with dysmorphic facies and cerebellar hypoplasia (OMIM:619306, 1/3)
- EXTL3 (exostosin like glycosyltransferase 3): immunoskeletal dysplasia with neurodevelopmental abnormalities (OMIM:617425, 1/3)
- GJA5 (gap junction protein alpha 5): chromosome 1q21.1 deletion syndrome (OMIM:612474, 1/21)
- GJA8 (gap junction protein alpha 8): chromosome 1q21.1 deletion syndrome (OMIM:612474, 1/21)
- GRIP1 (glutamate receptor interacting protein 1): Fraser syndrome 3 (OMIM:617667, 1/3)
- GSC (goosecoid homeobox): short stature-auditory canal atresia-mandibular hypoplasia-skeletal anomalies syndrome (OMIM:602471, 4/4)
- IFT140 (intraflagellar transport 140): Cranioectodermal dysplasia 5 (OMIM:621180, 1/1)
- IKZF2 (IKAROS family zinc finger 2): ICHAD syndrome (OMIM:621234, 1/1)
- KDM2B (lysine demethylase 2B): neurodevelopmental disorder with congenital cardiac defects and variable renal and ocular abnormalities (OMIM:621474, 1/1)
- MED12 (mediator complex subunit 12): FG syndrome 1 (OMIM:305450, 7/7)
- MED16 (mediator complex subunit 16): Guillouet-Gordon syndrome (OMIM:621220, 1/20)
- NANS (N-acetylneuraminate synthase): spondyloepimetaphyseal dysplasia, Genevieve type (OMIM:610442)
- NSRP1 (nuclear speckle splicing regulatory protein 1): neurodevelopmental disorder with spasticity, seizures, and brain abnormalities (OMIM:620001, 2/6)
- POR (cytochrome p450 oxidoreductase): Antley-Bixler syndrome with genital anomalies and disordered steroidogenesis (OMIM:201750)
- RERE (arginine-glutamic acid dipeptide repeats): neurodevelopmental disorder with or without anomalies of the brain, eye, or heart (OMIM:616975, 1/10)
- RNU4-2 (RNA, U4 small nuclear 2): neurodevelopmental disorder with hypotonia, brain anomalies, distinctive facies, and absent language (OMIM:620851, 1/40)
- SH3PXD2B (SH3 and PX domains 2B): Frank-Ter Haar syndrome (OMIM:249420)
- SMARCD2 (SWI/SNF related BAF chromatin remodeling complex subunit D2): specific granule deficiency 2 (OMIM:617475, 1/4)
- WDR35 (WD repeat domain 35): cranioectodermal dysplasia 2 (OMIM:613610, 2/2)
- WSB2 (WD repeat and SOCS box containing 2): Luo-Agrawal neurodevelopmental syndrome (OMIM:621552, 1/4)
- YY1 (YY1 transcription factor): Gabriele de Vries syndrome (OMIM:617557, 7/10)

Identifier: HP:0020206
Parent terms: is a Abnormal pinna morphology
